positive regulation of multicellular organismal process
Drosophila melanogaster, Gene Ontology annotations

Any process that activates or increases the frequency, rate or extent of an organismal process, any of the processes pertinent to the function of an organism above the cellular level; includes the integrated processes of tissues and organs.

Identifier: GO:0051240
Synonyms: up regulation of multicellular organismal process; up-regulation of multicellular organismal process; upregulation of multicellular organismal process
Parent terms: is a positive regulation of biological process; is a regulation of multicellular organismal process
Regulates: positively regulates multicellular organismal process
Child terms with annotated genes: positive regulation of cytokine production (3); positive regulation of nervous system process (6); positive regulation of multicellular organism growth (28); positive regulation of embryonic development (3); positive regulation of eclosion (3); positive regulation of muscle contraction (2); positive regulation of photoreceptor cell differentiation (9); positive regulation of organ growth (13); positive regulation of female pigmentation (1); positive regulation of behavior (36); positive regulation of muscle organ development (6); positive regulation of nervous system development (112); positive regulation of ovulation (2); positive regulation of digestive system process (1); positive regulation of blood circulation (6); positive regulation of transcytosis (1); positive regulation of cardiocyte differentiation (1); positive regulation of oogenesis (2); positive regulation of germ cell proliferation (1); positive regulation of gonad development (1); positive regulation of determination of dorsal identity (1); positive regulation of steroid hormone secretion (1)
Aspect: biological process
Evidence codes: IEA electronic annotation

Genes annotated directly (3):
- dpp (decapentaplegic): involved in, IEA
- Med (Medea): involved in, IEA
- mTor (mechanistic Target of rapamycin): involved in, IEA

Further genes annotated to more specific terms (211):
5-HT2A, abd-A, Abp1, Acer, Acp26Aa, Actbeta, Akt, Ama, Ank2, aPKC, Arfip, ari-1, Arp2, Arp3, Arp53D, atl, babo, bchs, bgm, BTBD9, btl, btsz, bun, cac, CadN,
Cals, caz, CCAP, Cdc37, CG2120, CG3337, CG42638, chic, chico, Cka, cpb, CrebB, Crz, cue, cv, Dap160, dar1, daw, DCTN1-p150, Desat1, Dh31, dlg1, dpn, dsh, dyw,
E(spl)m3-HLH, E(spl)mbeta-HLH, E(spl)mgamma-HLH, EcR, egr, esg, Ets96B, ey, fh, Fmr1, foxo, fz, G9a, Galphas, gbb, Gbp1, gcm, GM130, gzl, hh, Hipk, Hk, hll, homer, Hr4,
Hr51, Hsp83, htl, hzg, Ih, IKKepsilon, Ilp2, Ilp6, InR, Itpr, kat-60L1, kis, klu, lic, Lis-1, lva, Mad, mbt, Mcm10, mir-1, mir-124, mir-219, mir-263b, mir-315, mir-31a,
mir-8, mir-92a, mir-ban, Mkrn1, mld, mnb, Mob4, mop, Myc, N, Nca, Nedd4, nerfin-1, Nf-YB, Nf1, nmo, Nox, nudC, nudE, Nup154, Oamb, oc, Octbeta2R, Orcokinin, Orct2,
p38b, p53, Pak, Pak3, park, Pdf, Pdk1, Pi3K92E, Pink1, PIP4K, pk, Pka-R1, PlexB, poe, Proc, pros, pyr, qvr, Rab1, Rac1, Raf, Ras85D, RasGAP1, Rassf, repo,
Rheb, rho-5, RhoGAP68F, RhoGAP92B, rictor, RIOK1, RIOK2, rl, Sar1, sax, Sdc, Sec23, Sec8, Seipin, Sh, Shab, shot, SIFa, simj, Sin1, Sirt1, Smn, Smox, sNPF, sNPF-R,
Snx16, Sox102F, spas, spi, spict, stan, stau, step, Sting, Sulf1, Synd, Tcs5, Tctp, Tk, TkR99D, tkv, Tmc, tral, Trhn, trio, trol, Trpml, tsl, Ubx, upd2,
Usp2, Vang, Vav, wake, wap, wit, wnd, Wnt5, yki, zld, Zyx
